Organism: Homo sapiens
Source: Harmonizome dataset GeneSigDB Published Gene Signatures
Set type: PubMedID
Association: gene-PubMedID associations by PubMedID of publication reporting gene signature
Measurement: association by data aggregation

Genes (36):
ABL1, ACTN1, AGPS, AKR1C3, ATM, BST2, BTG2, CAPZB, CASP10, CASP8, CCND2, CLEC2B, CNN3, CRADD, CTDSPL, DGKD, DPYD, ECM1, ENG, GPAA1, GYPC, IL10RB, JCHAIN, LGMN, MAPKAPK3,
NPC1, PON2, SEPTIN11, SLC2A5, SPARC, STARD7, TAPBPL, TRAM2, TSC22D4, TUBA4A, UTP3

Set: 12086872-Table11a
Study: PMID:12086872
Link: http://genesigdb.org/genesigdb/signaturedetail.jsp?signatureId=12086872-Table11a
